Organism: Homo sapiens
Source: Enrichr library OMIM Disease
Set type: genes associated with a disease
Resource: http://www.omim.org/downloads

Genes (12):
- ASIP (agouti signaling protein)
- HERC2 (HECT and RLD domain containing E3 ubiquitin protein ligase 2)
- IRF4 (interferon regulatory factor 4)
- KITLG (KIT ligand)
- MC1R (melanocortin 1 receptor)
- OCA2 (OCA2 melanosomal transmembrane protein)
- SHEP11
- SLC24A2 (solute carrier family 24 member 2)
- SLC24A5 (solute carrier family 24 member 5)
- SLC45A2 (solute carrier family 45 member 2)
- TPCN2 (two pore segment channel 2)
- TYR (tyrosinase)

Set: skin/hair/eye pigmentation
